COP_39, allen brain
Homo sapiens, Human Reference Atlas ASCT+B tables

Located in: brain
Organ: allen brain
References: Siletti, Kimberly et al. 2022. "Transcriptomic diversity of cell types across the adult human brain." bioRxiv. https://doi.org/10.1101/2022.10.12.511898; https://doi.org/10.1101/2022.10.12.511898

Gene markers (2):
CTD-2545M3.8, TF
